Set: GOBP_POSITIVE_REGULATION_OF_DENDRITE_EXTENSION
Species: Mus musculus
Database: MSigDB 2026.2.Mm, GO biological process
Description: positive regulation of dendrite extension
Exact source: GO:1903861

Members (29):
Afdn, Cacng7, Cpne5, Cpne6, Cpne9, Cxcr4, Dock4, Itsn2, Mecp2, Mul1, Nedd4l, Picalm, Plaa, Prkn, Rasal1, Reg1, Rims1, Rims2, Rnf157, Sh3glb1, Slc23a2, Smurf1, Syt1, Syt17, Syt2,
Syt3, Syt4, Unc13a, Wnt5a
